Organism: Nakaseomyces glabratus CBS 138
Source: Gene Ontology annotations
Aspect: molecular function
Evidence codes: IEA electronic annotation

Genes annotated directly (1):
- CAGL0D04774g: enables, IEA

Further genes annotated to more specific terms (1):
CAGL0J04114g

GO term: ATP transmembrane transporter activity
Enables the transfer of ATP, adenosine triphosphate, from one side of a membrane to the other.
Identifier: GO:0005347
Parent terms: is a adenine nucleotide transmembrane transporter activity; is a purine ribonucleotide transmembrane transporter activity
Child terms with annotated genes: ATP:ADP antiporter activity (1)
